Gene list: precursor
Species: Homo sapiens
Database: Harmonizome dataset GeneRIF Biological Term Annotations
Description: A precursor is a tissue modifier describing a substance, cell, or cellular component from which another substance, cell, or cellular component is formed. For example, muscle precursor cell. (Experimental Factor Ontology, EFO_0001651)
Set type: biological term
Association: gene-biological term associations from literature-supported statements describing functions of genes
Measurement: association by literature curation

Genes (583):
CFLAR, ICAM4, AMH, DROSHA, CHUK, NOTCH2, JAK2, ODC1, NEWENTRY, MMP9, FLT3, LYN, ABL1, RET, ERBB2, MAL2, APLP2, HINT1, IL4, PAX6, PIN1, LINGO1, NEUROD1, GNRH2, CLDN18,
CNTN1, INHA, KARS1, ANKS1B, MTOR, BECN1, AR, CXCR5, WT1, MAPK11, CCN5, CYP27A1, FCGR3A, NCOR1, IL37, ITCH, DICER1, RACK1, CALCA, NTRK2, PTGS2, NKX2-5, NOL9, NOS2, MIR196B,
APH1A, GGA1, CASP8AP2, EPHA4, MS4A1, RHOD, FGF7, PTCH1, MUC4, VRK1, CD82, HNF1B, PTEN, TM2D1, L1CAM, CASP6, QRFP, AMBP, ERBB4, PGC, MBTPS1, APP, AREG, ETS2, GGA3,
NPC1, GGCX, CCN2, CBL, TPM3, MUC1, SCPEP1, CAST, OFD1, ADCYAP1, CEP85L, LPCAT2, IL1R2, MIR146A, BMI1, GATA1, TNFRSF9, STAT5B, FGFR1, DRD2, GAS1, SPX, FADS1, NPR2, BCR,
TNFSF10, CD86, DNMT3A, IGH, CD99, ATF6, TERT, NAT2, LIF, ETV6, MAPK8IP1, ADAM17, SLC26A1, MUC6, PRND, CD40LG, PPARGC1A, PDYN, TGFBR2, IL1A, IFNG, LASP1, GSTP1, LILRB1, TEK,
PKIG, HOXA7, STRA13, MMP2, PROM1, HOXA10, INS, UTS2, NUB1, IAPP, TPMT, IKZF1, TNFSF13B, DUSP16, COL3A1, WNT10B, NTRK1, GHR, TNFSF13, TCF3, GNPTAB, RHOA, THBS1, FGF2, SFTPB,
TRPV1, NPBWR1, GSN, HOXA9, CREBL2, SLC36A1, SFTPC, MIR384, RHAG, MSN, CA2, CXCL10, APOE, IL33R, XRN2, CTCF, MME, IGF1, CCL2, SERPINH1, DLG1, VDR, NSUN2, ESR1, IRAK4,
SGMS1, DCD, HOXB4, TNFSF12, EDN1, NEDD4, TNFRSF13C, OPRK1, VHL, IGFBP7, SST, NETO1, BBC3, LHB, REN, S100B, ANXA4, IL6ST, TGFB1, CDC6, PTX3, CYP7A1, PPARG, PSAP, MAP3K5,
PRKCB, CYBB, AUTS2, CASP3, MEIS1, CLSTN3, AGO2, DELEC1, DRD4, IGF2BP3, CD40, PEBP1, STAT2, BMP1, ABCG1, CREB3L1, PSEN2, PSEN1, PCSK7, HLA-A, HIF1A, MIR149, CTSD, IGF1R, NPBWR2,
NRG1, NAA10, KRAS, LRP6, GPC5, BMP6, IL6, CD14, TMEM59, SFN, HOXA6, DEFA1, NTS, TOMM34, EZR, CTSB, FGFR3, SOST, MMP14, PLA2G7, MSTN, MIR107, AVP, IFNA1, NPPB,
SMARCA4, KHSRP, CTNNBIP1, PCSK2, PRNP, LTB4R2, CYP17A1, TAC1, ENPEP, AFF1, B2M, ACO1, SEC63, VPS35, UBQLN1, VDAC1, CLSTN2, FLT1, TP63, SNX33, APBA1, CDH1, ASRGL1, MIR124-1, PDX1,
KMT2A, PTPN1, FADS2, ESR2, LIN28A, LAMA3, PTPN6, TBX18, TLR5, SIRT3, MAPK8, AHSG, VEGFA, HP, LILRB3, SOD1, ISG20L2, RAB3A, IL18, KDR, ITGB1, TNFRSF12A, BACE2, HTATIP2, IL1B,
CAMP, C3, TLR4, LBR, ID4, NCSTN, CEBPA, SHH, ENG, RXRG, GSAP, CKB, SLCO1B3, FBXL2, HNRNPA1, ITM2B, CFI, TRD, HSPA8, ABCA1, FLOT2, PCOLCE, GSK3B, GRB2, CCNA2,
SLC8A1, BRI3, GRN, MMP1, PDGFRB, RAB4A, CD3G, LMNA, TNFSF11, UMOD, ABCA2, SOX9, HLA-DPB1, MIR30C1, TACR2, BIRC6, BCL2, PTPRZ1, SORCS3, LRP1B, MT-TL1, L2HGDH, ADAM9, MMP11, GDF9,
LAT2, PRPF8, TGFA, DLG5, FMR1, ADIPOQ, PDE7A, GAS6, PDGFA, CXCL8, HTR4, LILRB4, BMP4, BIRC5, AQP4, CDKN1B, CAPN1, MLH1, HUWE1, WASF1, KIT, MIRLET7A1, KCNH2, DGCR8, NFE2,
NGFR, MIR155, GATA4, CD44, NOS3, RUNX1, TK2, SLFN12, APBB2, UCMA, RCN3, AKT1, CEBPB, SPAM1, NSG1, CNTNAP1, ATP1B2, NUMB, HNRNPDL, CYP24A1, GZMB, GNA11, BMP2, NFE2L2, CLSTN1,
THPO, BRCA2, FLOT1, IL16, DRD3, FGF10, TTR, TOMM20, NF1, FYN, HOMER3, A2M, OLIG2, RER1, CD27, BTG1, COL1A1, RPSA, RDX, NR4A1, LRRTM3, PRLH, PIK3CA, DLL1, MBP,
LRP1, MT-TI, SYVN1, ZNF423, TPP1, SHC1, PIGA, SRSF2, MERTK, BRCA1, PRKCE, BLID, CHRNA7, CD70, ARSG, CCR7, SNCA, PDGFB, RB1, FGF5, HHEX, BDNF, CRLF2, PHB1, PENK,
IDE, BDKRB1, ELANE, NRSN1, TARDBP, RELB, TBX6, MUC2, UBB, BCL2L14, LHX5, CCNB1, TP53, RPN1, SHC3, CLU, HTRA2, DKK1, CDK5, SORCS1, CDKN2A, MIR373, CTNND1, APBB1, MAP1LC3A,
KAT5, FSHR, TBXA2R, ROCK1, SNX17, HLA-B, CANT1, TMED10, EGF, CDK5R1, LDLR, IFIT5, MMP12, HSPA1A, CPD, POMC, SH3PXD2A, CTNNB1, CALR, INSR, PRKCA, DYRK1A, FGF1, PAX8, ADAM10,
PCSK9, DSP, NPPC, APBA2, P2RX7, INPP5D, RAB5A, NEDD4L, NEDD8, CFB, PAX5, HSD17B10, EGFR, RMDN3, PPIA, ITGAM, SOD3, FGG, PDCD1, CST3, CD81, FKBP1A, HNRNPA2B1, DBN1, SORL1,
CCND3, SOX2, RUNX1T1, ADAM19, ASCL1, P2RY8, MEN1, GET3, NFKB1, E2F1, NDUFV2, CHCHD4, CD34, CD38, INHBA, MIR125B1, APBA3, GULP1, ZC3H12A, NFKB2, PRTN3, CXCL13, DHCR7, NGF, ANGPT1,
TACR1, BTK, EZH2, TBK1, SND1, LDLRAD3, IKBKG, BTC, HPSE, TCL1A, KCNJ10, NOTCH1, KRT20, MAPT, ONECUT1, GATA2, LMO1, TNFRSF4, HTRA1, SPRED1, SGK1, CD274, SNAI1, FURIN, TBX5,
HSPB1, ANXA7, SERPINF2, SORT1, BACE1, PLD2, TNF, NPPA
